GO term: TRAPPI protein complex
Species: Schizosaccharomyces pombe
Database: Gene Ontology annotations
Description: A complex that tethers COPII vesicles at ER-Golgi intermediate compartment. Its role in this part of the vesicular transport may start at the ER exit sites. Binds to a component of the COPII coat. In yeast it includes the following subunits: Bet3 (as homodimer), Bet5, Trs20, Trs23, Trs31, Trs33 which are regarded as the core subunits of all TRAPP complexes in yeast.
Identifier: GO:1990070
Synonyms: TRAPP core complex
Parent terms: is a TRAPP complex; part of endoplasmic reticulum-Golgi intermediate compartment
Aspect: cellular component
Evidence codes: IBA biological aspect of ancestor; ISO sequence orthology

Genes annotated directly (1):
- trs31 (TRAPP complex subunit Trs31): part of, IBA

Genes annotated directly: part of, ISO (5):
- trs23 (TRAPP complex subunit Trs23)
- bet5 (TRAPP complex subunit Bet5)
- bet3 (TRAPP complex subunit Bet3)
- trs33 (TRAPP complex subunit Trs33)
- trs20 (TRAPP complex subunit Trs20)
